Organism: Homo sapiens
Source: Rat Genome Database disease ontology annotations
Evidence codes: IAGP association of genotype and phenotype

Genes annotated directly (1):
- STAG3 (STAG3 cohesin complex component): IAGP from ClinVar; IAGP from OMIM; IAGP from ClinVar PMID:25741868

Disease: primary ovarian insufficiency 8
A primary ovarian insufficiency that has material basis in homozygous mutation in the STAG3 gene on chromosome 7q22.
Identifier: DOID:0080865
Synonyms: POF8; premature ovarian failure 8; primary ovarian failure 8
Parent terms: is a autosomal recessive disease; is a primary ovarian insufficiency
